protein-energy malnutrition
Xenopus tropicalis, Alliance of Genome Resources disease annotations

A nutritional deficiency disease that is characterized by inadequate dietary protein and calories, which can have profound systemic effects including decreased metabolism, altered tissue distribution, compromised immunity, and impaired growth, and has material basis in dietary deprivation.

Identifier: DOID:11801
Synonyms: protein calorie malnutrition; protein-energy malnutritions
Parent terms: is a nutritional deficiency disease; is a Protein Deficiency
Evidence codes: IEA electronic annotation

Associated genes (5):
- cyp19a1 (cytochrome P450 family 19 subfamily A member 1): marker via orthology, IEA based on Cyp19a1 (Rno)
- btg1 (B-cell translocation gene 1, anti-proliferative): marker via orthology, IEA based on Btg1 (Rno)
- cox4i1 (cytochrome c oxidase subunit IV isoform 1): marker via orthology, IEA based on Cox4i1 (Rno)
- alb (albumin): marker via orthology, IEA based on Alb (Rno)
- lipc (lipase C, hepatic type): implicated via orthology, IEA based on Lipc (Rno)
